peritoneal carcinoma
Homo sapiens, Rat Genome Database disease ontology annotations

A peritoneum cancer that is located in the inside of the abdomen.

Identifier: DOID:1791
Synonyms: primary peritoneal carcinoma
Parent terms: is a peritoneum cancer; is a carcinoma
Evidence codes: IAGP association of genotype and phenotype

Genes annotated directly (2):
- BAP1 (BRCA1 associated deubiquitinase 1): IAGP from ClinVar PMID:25741868
- MLH1 (mutL homolog 1): IAGP from ClinVar PMID:25741868
